Organism: Mus musculus
Source: miEAA, miRPathDB GO Biological process mature

microRNAs (3):
- mmu-miR-206-3p
- mmu-miR-222-3p
- mmu-miR-1a-3p

microRNA set: rRNA transcription
